Organism: Homo sapiens
Source: miEAA, KEGG mature

microRNAs (1566):
hsa-let-7a-2-3p, hsa-let-7a-5p, hsa-let-7b-5p, hsa-let-7c-3p, hsa-let-7c-5p, hsa-let-7d-5p, hsa-let-7e-5p, hsa-let-7f-5p, hsa-let-7g-3p, hsa-let-7g-5p, hsa-let-7i-5p, hsa-miR-1-3p, hsa-miR-100-5p, hsa-miR-101-3p, hsa-miR-103a-2-5p, hsa-miR-103a-3p, hsa-miR-106a-3p, hsa-miR-106a-5p, hsa-miR-106b-3p, hsa-miR-106b-5p, hsa-miR-107, hsa-miR-10a-5p, hsa-miR-10b-5p, hsa-miR-1178-3p, hsa-miR-1179,
hsa-miR-1180-5p, hsa-miR-1181, hsa-miR-1182, hsa-miR-1183, hsa-miR-1184, hsa-miR-1193, hsa-miR-1197, hsa-miR-1199-5p, hsa-miR-1200, hsa-miR-1205, hsa-miR-1207-5p, hsa-miR-122-3p, hsa-miR-122-5p, hsa-miR-1224-3p, hsa-miR-1225-3p, hsa-miR-1225-5p, hsa-miR-1226-3p, hsa-miR-1226-5p, hsa-miR-1227-3p, hsa-miR-1228-3p, hsa-miR-1228-5p, hsa-miR-1229-3p, hsa-miR-1229-5p, hsa-miR-122b-5p, hsa-miR-1233-3p,
hsa-miR-1233-5p, hsa-miR-1234-3p, hsa-miR-1236-3p, hsa-miR-1237-3p, hsa-miR-1237-5p, hsa-miR-1238-5p, hsa-miR-124-3p, hsa-miR-124-5p, hsa-miR-1244, hsa-miR-1245b-3p, hsa-miR-1245b-5p, hsa-miR-1247-3p, hsa-miR-1248, hsa-miR-1249-5p, hsa-miR-1251-3p, hsa-miR-1252-3p, hsa-miR-1252-5p, hsa-miR-1253, hsa-miR-1255a, hsa-miR-1255b-5p, hsa-miR-1256, hsa-miR-1257, hsa-miR-1258, hsa-miR-125a-3p, hsa-miR-125a-5p,
hsa-miR-125b-5p, hsa-miR-126-3p, hsa-miR-126-5p, hsa-miR-1260a, hsa-miR-1260b, hsa-miR-1262, hsa-miR-1265, hsa-miR-1266-3p, hsa-miR-1268a, hsa-miR-1269a, hsa-miR-1269b, hsa-miR-1270, hsa-miR-1271-5p, hsa-miR-1272, hsa-miR-1273h-3p, hsa-miR-1273h-5p, hsa-miR-1275, hsa-miR-1276, hsa-miR-1277-3p, hsa-miR-1277-5p, hsa-miR-1278, hsa-miR-128-3p, hsa-miR-1281, hsa-miR-1282, hsa-miR-1283,
hsa-miR-1284, hsa-miR-1287-5p, hsa-miR-1288-5p, hsa-miR-1289, hsa-miR-129-1-3p, hsa-miR-129-2-3p, hsa-miR-129-5p, hsa-miR-1290, hsa-miR-1291, hsa-miR-1292-3p, hsa-miR-1293, hsa-miR-1295b-3p, hsa-miR-1295b-5p, hsa-miR-1296-5p, hsa-miR-1297, hsa-miR-1298-3p, hsa-miR-1301-3p, hsa-miR-1302, hsa-miR-1303, hsa-miR-1304-3p, hsa-miR-1304-5p, hsa-miR-1305, hsa-miR-1306-5p, hsa-miR-1307-3p, hsa-miR-130a-3p,
hsa-miR-130a-5p, hsa-miR-130b-3p, hsa-miR-130b-5p, hsa-miR-132-3p, hsa-miR-1321, hsa-miR-1322, hsa-miR-1323, hsa-miR-1324, hsa-miR-133a-3p, hsa-miR-133a-5p, hsa-miR-133b, hsa-miR-134-5p, hsa-miR-1343-5p, hsa-miR-135a-5p, hsa-miR-135b-3p, hsa-miR-135b-5p, hsa-miR-136-5p, hsa-miR-137-3p, hsa-miR-138-2-3p, hsa-miR-138-5p, hsa-miR-139-3p, hsa-miR-139-5p, hsa-miR-140-3p, hsa-miR-140-5p, hsa-miR-141-3p,
hsa-miR-141-5p, hsa-miR-142-3p, hsa-miR-142-5p, hsa-miR-143-3p, hsa-miR-143-5p, hsa-miR-144-3p, hsa-miR-145-5p, hsa-miR-1468-3p, hsa-miR-146a-3p, hsa-miR-146a-5p, hsa-miR-146b-5p, hsa-miR-147a, hsa-miR-148a-3p, hsa-miR-148b-3p, hsa-miR-148b-5p, hsa-miR-149-3p, hsa-miR-149-5p, hsa-miR-150-3p, hsa-miR-150-5p, hsa-miR-151a-5p, hsa-miR-151b, hsa-miR-152-3p, hsa-miR-153-3p, hsa-miR-153-5p, hsa-miR-154-5p,
hsa-miR-155-5p, hsa-miR-15a-3p, hsa-miR-15a-5p, hsa-miR-15b-3p, hsa-miR-15b-5p, hsa-miR-16-1-3p, hsa-miR-16-2-3p, hsa-miR-16-5p, hsa-miR-17-3p, hsa-miR-17-5p, hsa-miR-181a-2-3p, hsa-miR-181a-5p, hsa-miR-181b-2-3p, hsa-miR-181b-3p, hsa-miR-181b-5p, hsa-miR-181c-5p, hsa-miR-181d-5p, hsa-miR-182-3p, hsa-miR-182-5p, hsa-miR-1827, hsa-miR-183-3p, hsa-miR-183-5p, hsa-miR-184, hsa-miR-185-3p, hsa-miR-185-5p,
hsa-miR-186-3p, hsa-miR-186-5p, hsa-miR-187-3p, hsa-miR-187-5p, hsa-miR-188-3p, hsa-miR-18a-3p, hsa-miR-18a-5p, hsa-miR-18b-5p, hsa-miR-1908-5p, hsa-miR-1909-3p, hsa-miR-190a-3p, hsa-miR-190b-5p, hsa-miR-191-3p, hsa-miR-191-5p, hsa-miR-1910-3p, hsa-miR-1910-5p, hsa-miR-1911-3p, hsa-miR-1912-3p, hsa-miR-1913, hsa-miR-1914-3p, hsa-miR-1914-5p, hsa-miR-1915-3p, hsa-miR-192-5p, hsa-miR-193a-3p, hsa-miR-193b-3p,
hsa-miR-193b-5p, hsa-miR-194-3p, hsa-miR-195-3p, hsa-miR-195-5p, hsa-miR-196a-5p, hsa-miR-196b-3p, hsa-miR-196b-5p, hsa-miR-197-3p, hsa-miR-1976, hsa-miR-198, hsa-miR-199a-3p, hsa-miR-19a-3p, hsa-miR-19a-5p, hsa-miR-19b-1-5p, hsa-miR-19b-3p, hsa-miR-200a-3p, hsa-miR-200b-3p, hsa-miR-200c-3p, hsa-miR-200c-5p, hsa-miR-202-3p, hsa-miR-202-5p, hsa-miR-203a-3p, hsa-miR-203b-3p, hsa-miR-203b-5p, hsa-miR-204-3p,
hsa-miR-204-5p, hsa-miR-205-5p, hsa-miR-2053, hsa-miR-206, hsa-miR-208a-3p, hsa-miR-208b-3p, hsa-miR-20a-3p, hsa-miR-20a-5p, hsa-miR-20b-5p, hsa-miR-21-3p, hsa-miR-21-5p, hsa-miR-210-5p, hsa-miR-211-3p, hsa-miR-211-5p, hsa-miR-2114-3p, hsa-miR-2114-5p, hsa-miR-2115-3p, hsa-miR-2115-5p, hsa-miR-2116-3p, hsa-miR-212-5p, hsa-miR-214-3p, hsa-miR-215-5p, hsa-miR-216a-3p, hsa-miR-216a-5p, hsa-miR-216b-3p,
hsa-miR-216b-5p, hsa-miR-218-1-3p, hsa-miR-218-5p, hsa-miR-219a-1-3p, hsa-miR-219a-2-3p, hsa-miR-219a-5p, hsa-miR-219b-3p, hsa-miR-219b-5p, hsa-miR-22-3p, hsa-miR-221-3p, hsa-miR-221-5p, hsa-miR-222-3p, hsa-miR-223-3p, hsa-miR-223-5p, hsa-miR-224-5p, hsa-miR-2276-5p, hsa-miR-2277-5p, hsa-miR-2278, hsa-miR-2355-3p, hsa-miR-2355-5p, hsa-miR-2392, hsa-miR-23a-3p, hsa-miR-23a-5p, hsa-miR-23b-3p, hsa-miR-23b-5p,
hsa-miR-23c, hsa-miR-24-2-5p, hsa-miR-24-3p, hsa-miR-2467-3p, hsa-miR-2467-5p, hsa-miR-25-3p, hsa-miR-25-5p, hsa-miR-2682-3p, hsa-miR-2682-5p, hsa-miR-26a-1-3p, hsa-miR-26a-5p, hsa-miR-26b-5p, hsa-miR-27a-3p, hsa-miR-27b-3p, hsa-miR-28-3p, hsa-miR-28-5p, hsa-miR-2909, hsa-miR-296-3p, hsa-miR-296-5p, hsa-miR-297, hsa-miR-298, hsa-miR-299-5p, hsa-miR-29a-3p, hsa-miR-29a-5p, hsa-miR-29b-1-5p,
hsa-miR-29b-2-5p, hsa-miR-29b-3p, hsa-miR-29c-3p, hsa-miR-301a-3p, hsa-miR-301b-3p, hsa-miR-302a-3p, hsa-miR-302a-5p, hsa-miR-302b-3p, hsa-miR-302b-5p, hsa-miR-302c-3p, hsa-miR-302c-5p, hsa-miR-302d-3p, hsa-miR-302d-5p, hsa-miR-302e, hsa-miR-302f, hsa-miR-3064-3p, hsa-miR-3065-3p, hsa-miR-3065-5p, hsa-miR-30a-5p, hsa-miR-30b-3p, hsa-miR-30b-5p, hsa-miR-30c-1-3p, hsa-miR-30c-2-3p, hsa-miR-30c-5p, hsa-miR-30d-5p,
hsa-miR-30e-5p, hsa-miR-31-3p, hsa-miR-31-5p, hsa-miR-3117-5p, hsa-miR-3120-3p, hsa-miR-3120-5p, hsa-miR-3121-3p, hsa-miR-3121-5p, hsa-miR-3122, hsa-miR-3123, hsa-miR-3124-3p, hsa-miR-3125, hsa-miR-3127-3p, hsa-miR-3128, hsa-miR-3130-5p, hsa-miR-3133, hsa-miR-3135b, hsa-miR-3140-3p, hsa-miR-3140-5p, hsa-miR-3141, hsa-miR-3142, hsa-miR-3144-5p, hsa-miR-3148, hsa-miR-3149, hsa-miR-3152-3p,
hsa-miR-3152-5p, hsa-miR-3153, hsa-miR-3156-3p, hsa-miR-3157-5p, hsa-miR-3158-5p, hsa-miR-3159, hsa-miR-3160-3p, hsa-miR-3161, hsa-miR-3162-3p, hsa-miR-3163, hsa-miR-3164, hsa-miR-3166, hsa-miR-3167, hsa-miR-3170, hsa-miR-3173-3p, hsa-miR-3174, hsa-miR-3176, hsa-miR-3177-3p, hsa-miR-3177-5p, hsa-miR-3179, hsa-miR-3180, hsa-miR-3180-3p, hsa-miR-3180-5p, hsa-miR-3182, hsa-miR-3183,
hsa-miR-3184-3p, hsa-miR-3184-5p, hsa-miR-3185, hsa-miR-3187-3p, hsa-miR-3188, hsa-miR-3189-3p, hsa-miR-3189-5p, hsa-miR-3190-5p, hsa-miR-3191-3p, hsa-miR-3192-5p, hsa-miR-3196, hsa-miR-3198, hsa-miR-3199, hsa-miR-32-3p, hsa-miR-32-5p, hsa-miR-3200-3p, hsa-miR-3200-5p, hsa-miR-3201, hsa-miR-3202, hsa-miR-320a-3p, hsa-miR-320b, hsa-miR-320c, hsa-miR-323a-3p, hsa-miR-323a-5p, hsa-miR-324-3p,
hsa-miR-324-5p, hsa-miR-326, hsa-miR-328-3p, hsa-miR-329-3p, hsa-miR-330-3p, hsa-miR-331-3p, hsa-miR-335-3p, hsa-miR-335-5p, hsa-miR-337-3p, hsa-miR-338-3p, hsa-miR-339-5p, hsa-miR-33a-5p, hsa-miR-33b-5p, hsa-miR-340-5p, hsa-miR-342-3p, hsa-miR-342-5p, hsa-miR-345-3p, hsa-miR-345-5p, hsa-miR-346, hsa-miR-34a-3p, hsa-miR-34a-5p, hsa-miR-34b-3p, hsa-miR-34b-5p, hsa-miR-34c-3p, hsa-miR-34c-5p,
hsa-miR-3529-3p, hsa-miR-3529-5p, hsa-miR-3605-5p, hsa-miR-3606-3p, hsa-miR-3606-5p, hsa-miR-3609, hsa-miR-361-5p, hsa-miR-3612, hsa-miR-3613-3p, hsa-miR-3614-5p, hsa-miR-3616-5p, hsa-miR-3617-3p, hsa-miR-3617-5p, hsa-miR-3619-5p, hsa-miR-362-3p, hsa-miR-362-5p, hsa-miR-3620-3p, hsa-miR-3622a-3p, hsa-miR-3622b-3p, hsa-miR-363-3p, hsa-miR-363-5p, hsa-miR-3646, hsa-miR-3649, hsa-miR-3650, hsa-miR-3652,
hsa-miR-3654, hsa-miR-3658, hsa-miR-3659, hsa-miR-365a-3p, hsa-miR-365a-5p, hsa-miR-365b-3p, hsa-miR-365b-5p, hsa-miR-3661, hsa-miR-3662, hsa-miR-3663-5p, hsa-miR-3664-3p, hsa-miR-3664-5p, hsa-miR-3665, hsa-miR-3666, hsa-miR-3667-3p, hsa-miR-3668, hsa-miR-367-3p, hsa-miR-3672, hsa-miR-3674, hsa-miR-3675-5p, hsa-miR-3677-5p, hsa-miR-3678-3p, hsa-miR-3679-3p, hsa-miR-3680-3p, hsa-miR-3681-3p,
hsa-miR-3682-5p, hsa-miR-3685, hsa-miR-3688-3p, hsa-miR-3689a-3p, hsa-miR-3689b-3p, hsa-miR-3689c, hsa-miR-3689d, hsa-miR-3690, hsa-miR-3691-3p, hsa-miR-3692-3p, hsa-miR-3692-5p, hsa-miR-370-3p, hsa-miR-3714, hsa-miR-371a-5p, hsa-miR-371b-3p, hsa-miR-371b-5p, hsa-miR-372-3p, hsa-miR-372-5p, hsa-miR-373-3p, hsa-miR-373-5p, hsa-miR-374a-3p, hsa-miR-374a-5p, hsa-miR-374b-3p, hsa-miR-374c-3p, hsa-miR-375-3p,
hsa-miR-376a-3p, hsa-miR-376b-3p, hsa-miR-376c-3p, hsa-miR-377-5p, hsa-miR-378a-3p, hsa-miR-378a-5p, hsa-miR-379-5p, hsa-miR-380-5p, hsa-miR-381-5p, hsa-miR-383-3p, hsa-miR-383-5p, hsa-miR-384, hsa-miR-3907, hsa-miR-3909, hsa-miR-3910, hsa-miR-3912-5p, hsa-miR-3913-3p, hsa-miR-3913-5p, hsa-miR-3916, hsa-miR-3918, hsa-miR-3919, hsa-miR-3922-3p, hsa-miR-3922-5p, hsa-miR-3924, hsa-miR-3925-5p,
hsa-miR-3926, hsa-miR-3929, hsa-miR-3940-5p, hsa-miR-3941, hsa-miR-3943, hsa-miR-3944-5p, hsa-miR-3975, hsa-miR-3976, hsa-miR-3978, hsa-miR-409-3p, hsa-miR-410-3p, hsa-miR-410-5p, hsa-miR-411-5p, hsa-miR-412-3p, hsa-miR-421, hsa-miR-423-3p, hsa-miR-423-5p, hsa-miR-424-5p, hsa-miR-425-3p, hsa-miR-425-5p, hsa-miR-4252, hsa-miR-4253, hsa-miR-4254, hsa-miR-4256, hsa-miR-4257,
hsa-miR-4260, hsa-miR-4261, hsa-miR-4262, hsa-miR-4264, hsa-miR-4266, hsa-miR-4270, hsa-miR-4271, hsa-miR-4272, hsa-miR-4273, hsa-miR-4275, hsa-miR-4278, hsa-miR-4279, hsa-miR-4280, hsa-miR-4282, hsa-miR-4283, hsa-miR-4284, hsa-miR-4287, hsa-miR-4288, hsa-miR-4289, hsa-miR-429, hsa-miR-4292, hsa-miR-4294, hsa-miR-4295, hsa-miR-4297, hsa-miR-4298,
hsa-miR-4299, hsa-miR-4300, hsa-miR-4301, hsa-miR-4302, hsa-miR-4303, hsa-miR-4305, hsa-miR-4306, hsa-miR-4309, hsa-miR-431-5p, hsa-miR-4310, hsa-miR-4311, hsa-miR-4312, hsa-miR-4313, hsa-miR-4314, hsa-miR-4319, hsa-miR-432-5p, hsa-miR-4324, hsa-miR-4325, hsa-miR-4327, hsa-miR-4328, hsa-miR-433-3p, hsa-miR-4418, hsa-miR-4420, hsa-miR-4421, hsa-miR-4422,
hsa-miR-4423-3p, hsa-miR-4423-5p, hsa-miR-4424, hsa-miR-4430, hsa-miR-4432, hsa-miR-4433a-3p, hsa-miR-4433b-3p, hsa-miR-4435, hsa-miR-4436a, hsa-miR-4438, hsa-miR-4441, hsa-miR-4445-3p, hsa-miR-4446-5p, hsa-miR-4447, hsa-miR-4451, hsa-miR-4452, hsa-miR-4453, hsa-miR-4455, hsa-miR-4456, hsa-miR-4457, hsa-miR-4458, hsa-miR-4460, hsa-miR-4465, hsa-miR-4467, hsa-miR-4468,
hsa-miR-4469, hsa-miR-4471, hsa-miR-4472, hsa-miR-4474-3p, hsa-miR-4475, hsa-miR-4476, hsa-miR-4477a, hsa-miR-4478, hsa-miR-448, hsa-miR-4480, hsa-miR-4481, hsa-miR-4482-5p, hsa-miR-4483, hsa-miR-4485-5p, hsa-miR-4487, hsa-miR-4488, hsa-miR-4489, hsa-miR-4492, hsa-miR-4493, hsa-miR-4494, hsa-miR-4496, hsa-miR-4497, hsa-miR-4498, hsa-miR-4499, hsa-miR-449a,
hsa-miR-449c-5p, hsa-miR-4500, hsa-miR-4505, hsa-miR-4507, hsa-miR-4509, hsa-miR-450a-1-3p, hsa-miR-450a-2-3p, hsa-miR-450a-5p, hsa-miR-450b-3p, hsa-miR-450b-5p, hsa-miR-4510, hsa-miR-4511, hsa-miR-4512, hsa-miR-4514, hsa-miR-4516, hsa-miR-4517, hsa-miR-4519, hsa-miR-451a, hsa-miR-451b, hsa-miR-452-3p, hsa-miR-452-5p, hsa-miR-4520-2-3p, hsa-miR-4520-3p, hsa-miR-4522, hsa-miR-4524a-3p,
hsa-miR-4524a-5p, hsa-miR-4524b-3p, hsa-miR-4524b-5p, hsa-miR-4525, hsa-miR-4528, hsa-miR-4529-3p, hsa-miR-4530, hsa-miR-4531, hsa-miR-4534, hsa-miR-4535, hsa-miR-4536-5p, hsa-miR-4537, hsa-miR-4538, hsa-miR-4539, hsa-miR-454-3p, hsa-miR-455-3p, hsa-miR-4635, hsa-miR-4638-3p, hsa-miR-4638-5p, hsa-miR-4639-3p, hsa-miR-4639-5p, hsa-miR-4640-3p, hsa-miR-4641, hsa-miR-4643, hsa-miR-4644,
hsa-miR-4645-3p, hsa-miR-4645-5p, hsa-miR-4646-5p, hsa-miR-4648, hsa-miR-4649-3p, hsa-miR-4649-5p, hsa-miR-4650-3p, hsa-miR-4651, hsa-miR-4652-3p, hsa-miR-4652-5p, hsa-miR-4653-3p, hsa-miR-4654, hsa-miR-4658, hsa-miR-4659a-3p, hsa-miR-4659a-5p, hsa-miR-4659b-3p, hsa-miR-4659b-5p, hsa-miR-466, hsa-miR-4660, hsa-miR-4662a-3p, hsa-miR-4662a-5p, hsa-miR-4663, hsa-miR-4664-5p, hsa-miR-4665-5p, hsa-miR-4666a-5p,
hsa-miR-4667-3p, hsa-miR-4668-3p, hsa-miR-4668-5p, hsa-miR-4670-3p, hsa-miR-4673, hsa-miR-4676-5p, hsa-miR-4677-3p, hsa-miR-4677-5p, hsa-miR-4679, hsa-miR-4682, hsa-miR-4683, hsa-miR-4684-5p, hsa-miR-4685-3p, hsa-miR-4685-5p, hsa-miR-4687-5p, hsa-miR-4688, hsa-miR-4691-3p, hsa-miR-4691-5p, hsa-miR-4692, hsa-miR-4693-3p, hsa-miR-4693-5p, hsa-miR-4694-3p, hsa-miR-4694-5p, hsa-miR-4695-5p, hsa-miR-4696,
hsa-miR-4697-3p, hsa-miR-4697-5p, hsa-miR-4698, hsa-miR-4699-3p, hsa-miR-4701-3p, hsa-miR-4701-5p, hsa-miR-4703-3p, hsa-miR-4704-3p, hsa-miR-4704-5p, hsa-miR-4706, hsa-miR-4707-3p, hsa-miR-4708-3p, hsa-miR-4708-5p, hsa-miR-4709-3p, hsa-miR-4709-5p, hsa-miR-4710, hsa-miR-4711-5p, hsa-miR-4712-3p, hsa-miR-4713-3p, hsa-miR-4713-5p, hsa-miR-4714-3p, hsa-miR-4715-3p, hsa-miR-4716-3p, hsa-miR-4716-5p, hsa-miR-4717-5p,
hsa-miR-4720-3p, hsa-miR-4722-3p, hsa-miR-4722-5p, hsa-miR-4723-3p, hsa-miR-4723-5p, hsa-miR-4724-5p, hsa-miR-4725-3p, hsa-miR-4727-3p, hsa-miR-4728-5p, hsa-miR-4729, hsa-miR-4731-3p, hsa-miR-4731-5p, hsa-miR-4732-5p, hsa-miR-4733-3p, hsa-miR-4733-5p, hsa-miR-4735-3p, hsa-miR-4736, hsa-miR-4737, hsa-miR-4738-3p, hsa-miR-4739, hsa-miR-4742-3p, hsa-miR-4742-5p, hsa-miR-4743-3p, hsa-miR-4744, hsa-miR-4745-5p,
hsa-miR-4746-3p, hsa-miR-4747-3p, hsa-miR-4747-5p, hsa-miR-4749-3p, hsa-miR-4749-5p, hsa-miR-4751, hsa-miR-4753-3p, hsa-miR-4753-5p, hsa-miR-4755-3p, hsa-miR-4755-5p, hsa-miR-4756-3p, hsa-miR-4756-5p, hsa-miR-4757-5p, hsa-miR-4758-3p, hsa-miR-4758-5p, hsa-miR-4762-3p, hsa-miR-4762-5p, hsa-miR-4763-3p, hsa-miR-4763-5p, hsa-miR-4766-3p, hsa-miR-4766-5p, hsa-miR-4767, hsa-miR-4768-3p, hsa-miR-4768-5p, hsa-miR-4769-3p,
hsa-miR-4769-5p, hsa-miR-4770, hsa-miR-4771, hsa-miR-4772-3p, hsa-miR-4772-5p, hsa-miR-4774-3p, hsa-miR-4774-5p, hsa-miR-4775, hsa-miR-4776-3p, hsa-miR-4776-5p, hsa-miR-4777-5p, hsa-miR-4778-3p, hsa-miR-4779, hsa-miR-4780, hsa-miR-4781-3p, hsa-miR-4781-5p, hsa-miR-4782-3p, hsa-miR-4785, hsa-miR-4786-3p, hsa-miR-4786-5p, hsa-miR-4789-3p, hsa-miR-4789-5p, hsa-miR-4790-3p, hsa-miR-4791, hsa-miR-4793-3p,
hsa-miR-4793-5p, hsa-miR-4795-3p, hsa-miR-4795-5p, hsa-miR-4796-3p, hsa-miR-4797-3p, hsa-miR-4797-5p, hsa-miR-4798-5p, hsa-miR-4799-5p, hsa-miR-4801, hsa-miR-4802-3p, hsa-miR-4802-5p, hsa-miR-4803, hsa-miR-4804-3p, hsa-miR-483-3p, hsa-miR-483-5p, hsa-miR-484, hsa-miR-485-3p, hsa-miR-485-5p, hsa-miR-486-3p, hsa-miR-487a-5p, hsa-miR-487b-5p, hsa-miR-488-3p, hsa-miR-488-5p, hsa-miR-491-3p, hsa-miR-492,
hsa-miR-493-5p, hsa-miR-494-3p, hsa-miR-495-3p, hsa-miR-495-5p, hsa-miR-496, hsa-miR-497-3p, hsa-miR-497-5p, hsa-miR-498-5p, hsa-miR-499a-5p, hsa-miR-499b-5p, hsa-miR-5000-3p, hsa-miR-5000-5p, hsa-miR-5001-5p, hsa-miR-5002-5p, hsa-miR-5003-5p, hsa-miR-5004-3p, hsa-miR-5004-5p, hsa-miR-5006-3p, hsa-miR-5007-5p, hsa-miR-5008-5p, hsa-miR-5009-3p, hsa-miR-5009-5p, hsa-miR-500a-3p, hsa-miR-500a-5p, hsa-miR-500b-3p,
hsa-miR-500b-5p, hsa-miR-501-5p, hsa-miR-5010-3p, hsa-miR-5010-5p, hsa-miR-5011-5p, hsa-miR-502-5p, hsa-miR-503-3p, hsa-miR-503-5p, hsa-miR-504-3p, hsa-miR-504-5p, hsa-miR-5047, hsa-miR-505-3p, hsa-miR-505-5p, hsa-miR-506-3p, hsa-miR-507, hsa-miR-508-5p, hsa-miR-5087, hsa-miR-5088-3p, hsa-miR-5088-5p, hsa-miR-5089-5p, hsa-miR-509-3-5p, hsa-miR-509-3p, hsa-miR-509-5p, hsa-miR-5093, hsa-miR-5094,
hsa-miR-510-5p, hsa-miR-511-3p, hsa-miR-512-3p, hsa-miR-512-5p, hsa-miR-513a-3p, hsa-miR-513a-5p, hsa-miR-513b-3p, hsa-miR-513c-3p, hsa-miR-513c-5p, hsa-miR-514a-3p, hsa-miR-514b-3p, hsa-miR-514b-5p, hsa-miR-516a-3p, hsa-miR-516b-3p, hsa-miR-516b-5p, hsa-miR-517-5p, hsa-miR-5186, hsa-miR-5187-5p, hsa-miR-518a-5p, hsa-miR-518d-5p, hsa-miR-518e-5p, hsa-miR-518f-5p, hsa-miR-5192, hsa-miR-5193, hsa-miR-5194,
hsa-miR-5195-3p, hsa-miR-5195-5p, hsa-miR-5196-3p, hsa-miR-5196-5p, hsa-miR-5197-5p, hsa-miR-519a-3p, hsa-miR-519a-5p, hsa-miR-519b-3p, hsa-miR-519b-5p, hsa-miR-519c-3p, hsa-miR-519c-5p, hsa-miR-519d-3p, hsa-miR-520a-3p, hsa-miR-520b-3p, hsa-miR-520c-3p, hsa-miR-520c-5p, hsa-miR-520d-3p, hsa-miR-520e-3p, hsa-miR-520f-3p, hsa-miR-520f-5p, hsa-miR-520g-3p, hsa-miR-520g-5p, hsa-miR-520h, hsa-miR-522-5p, hsa-miR-523-5p,
hsa-miR-526a-5p, hsa-miR-526b-3p, hsa-miR-526b-5p, hsa-miR-527, hsa-miR-532-3p, hsa-miR-539-3p, hsa-miR-541-3p, hsa-miR-541-5p, hsa-miR-544a, hsa-miR-544b, hsa-miR-548a-3p, hsa-miR-548a-5p, hsa-miR-548ab, hsa-miR-548ac, hsa-miR-548ad-5p, hsa-miR-548ae-3p, hsa-miR-548ae-5p, hsa-miR-548ag, hsa-miR-548ah-3p, hsa-miR-548ah-5p, hsa-miR-548ai, hsa-miR-548aj-3p, hsa-miR-548aj-5p, hsa-miR-548ak, hsa-miR-548al,
hsa-miR-548am-3p, hsa-miR-548am-5p, hsa-miR-548ap-5p, hsa-miR-548aq-3p, hsa-miR-548aq-5p, hsa-miR-548ar-3p, hsa-miR-548ar-5p, hsa-miR-548as-3p, hsa-miR-548as-5p, hsa-miR-548at-3p, hsa-miR-548at-5p, hsa-miR-548au-5p, hsa-miR-548av-3p, hsa-miR-548av-5p, hsa-miR-548aw, hsa-miR-548ay-3p, hsa-miR-548ay-5p, hsa-miR-548az-3p, hsa-miR-548az-5p, hsa-miR-548b-3p, hsa-miR-548b-5p, hsa-miR-548ba, hsa-miR-548bb-3p, hsa-miR-548bb-5p, hsa-miR-548c-3p,
hsa-miR-548c-5p, hsa-miR-548d-3p, hsa-miR-548d-5p, hsa-miR-548e-3p, hsa-miR-548e-5p, hsa-miR-548f-3p, hsa-miR-548f-5p, hsa-miR-548g-3p, hsa-miR-548g-5p, hsa-miR-548h-3p, hsa-miR-548h-5p, hsa-miR-548i, hsa-miR-548j-3p, hsa-miR-548j-5p, hsa-miR-548k, hsa-miR-548l, hsa-miR-548m, hsa-miR-548n, hsa-miR-548o-3p, hsa-miR-548o-5p, hsa-miR-548p, hsa-miR-548q, hsa-miR-548s, hsa-miR-548t-5p, hsa-miR-548u,
hsa-miR-548v, hsa-miR-548w, hsa-miR-548x-3p, hsa-miR-548x-5p, hsa-miR-548y, hsa-miR-548z, hsa-miR-549a-3p, hsa-miR-550a-3p, hsa-miR-551b-5p, hsa-miR-552-3p, hsa-miR-552-5p, hsa-miR-555, hsa-miR-557, hsa-miR-5571-3p, hsa-miR-5571-5p, hsa-miR-5572, hsa-miR-5579-5p, hsa-miR-558, hsa-miR-5580-3p, hsa-miR-5581-3p, hsa-miR-5581-5p, hsa-miR-5582-3p, hsa-miR-5583-3p, hsa-miR-5584-5p, hsa-miR-5586-3p,
hsa-miR-5586-5p, hsa-miR-5587-5p, hsa-miR-5588-3p, hsa-miR-5589-3p, hsa-miR-5589-5p, hsa-miR-559, hsa-miR-5590-3p, hsa-miR-5590-5p, hsa-miR-5591-5p, hsa-miR-561-5p, hsa-miR-562, hsa-miR-563, hsa-miR-564, hsa-miR-567, hsa-miR-568, hsa-miR-5681a, hsa-miR-5682, hsa-miR-5683, hsa-miR-5684, hsa-miR-5688, hsa-miR-5690, hsa-miR-5692a, hsa-miR-5693, hsa-miR-5696, hsa-miR-5697,
hsa-miR-5698, hsa-miR-5699-3p, hsa-miR-5699-5p, hsa-miR-570-3p, hsa-miR-570-5p, hsa-miR-5700, hsa-miR-5704, hsa-miR-5707, hsa-miR-571, hsa-miR-573, hsa-miR-574-5p, hsa-miR-575, hsa-miR-577, hsa-miR-5787, hsa-miR-580-3p, hsa-miR-580-5p, hsa-miR-581, hsa-miR-582-5p, hsa-miR-583, hsa-miR-584-5p, hsa-miR-586, hsa-miR-588, hsa-miR-590-3p, hsa-miR-591, hsa-miR-593-3p,
hsa-miR-595, hsa-miR-600, hsa-miR-603, hsa-miR-605-5p, hsa-miR-6068, hsa-miR-607, hsa-miR-6071, hsa-miR-6072, hsa-miR-6073, hsa-miR-6077, hsa-miR-6079, hsa-miR-608, hsa-miR-6080, hsa-miR-6081, hsa-miR-6083, hsa-miR-6086, hsa-miR-6088, hsa-miR-609, hsa-miR-6090, hsa-miR-610, hsa-miR-6125, hsa-miR-6126, hsa-miR-6127, hsa-miR-6129, hsa-miR-6130,
hsa-miR-6131, hsa-miR-6132, hsa-miR-6133, hsa-miR-6134, hsa-miR-615-3p, hsa-miR-615-5p, hsa-miR-616-3p, hsa-miR-616-5p, hsa-miR-6165, hsa-miR-618, hsa-miR-619-3p, hsa-miR-619-5p, hsa-miR-620, hsa-miR-623, hsa-miR-625-5p, hsa-miR-626, hsa-miR-629-3p, hsa-miR-629-5p, hsa-miR-630, hsa-miR-632, hsa-miR-634, hsa-miR-635, hsa-miR-636, hsa-miR-640, hsa-miR-641,
hsa-miR-642a-3p, hsa-miR-642a-5p, hsa-miR-642b-3p, hsa-miR-645, hsa-miR-646, hsa-miR-648, hsa-miR-6499-3p, hsa-miR-650, hsa-miR-6500-3p, hsa-miR-6501-3p, hsa-miR-6501-5p, hsa-miR-6502-3p, hsa-miR-6506-5p, hsa-miR-6507-5p, hsa-miR-6509-3p, hsa-miR-651-3p, hsa-miR-651-5p, hsa-miR-6510-3p, hsa-miR-6510-5p, hsa-miR-6511a-5p, hsa-miR-6511b-5p, hsa-miR-6512-3p, hsa-miR-6513-5p, hsa-miR-6514-5p, hsa-miR-6515-3p,
hsa-miR-6515-5p, hsa-miR-6516-5p, hsa-miR-652-3p, hsa-miR-652-5p, hsa-miR-653-3p, hsa-miR-653-5p, hsa-miR-654-3p, hsa-miR-654-5p, hsa-miR-655-5p, hsa-miR-656-3p, hsa-miR-658, hsa-miR-659-3p, hsa-miR-659-5p, hsa-miR-660-3p, hsa-miR-661, hsa-miR-663a, hsa-miR-663b, hsa-miR-664a-3p, hsa-miR-665, hsa-miR-670-3p, hsa-miR-671-5p, hsa-miR-6716-5p, hsa-miR-6718-5p, hsa-miR-6720-3p, hsa-miR-6720-5p,
hsa-miR-6721-5p, hsa-miR-6722-3p, hsa-miR-6726-5p, hsa-miR-6727-3p, hsa-miR-6728-5p, hsa-miR-6729-5p, hsa-miR-6730-3p, hsa-miR-6730-5p, hsa-miR-6731-5p, hsa-miR-6732-3p, hsa-miR-6733-3p, hsa-miR-6733-5p, hsa-miR-6734-3p, hsa-miR-6734-5p, hsa-miR-6735-3p, hsa-miR-6736-5p, hsa-miR-6737-5p, hsa-miR-6738-5p, hsa-miR-6739-3p, hsa-miR-6739-5p, hsa-miR-6740-3p, hsa-miR-6741-3p, hsa-miR-6741-5p, hsa-miR-6742-3p, hsa-miR-6743-5p,
hsa-miR-6744-3p, hsa-miR-6745, hsa-miR-6746-5p, hsa-miR-6747-3p, hsa-miR-6747-5p, hsa-miR-6748-3p, hsa-miR-6748-5p, hsa-miR-6749-3p, hsa-miR-6750-5p, hsa-miR-6751-3p, hsa-miR-6752-3p, hsa-miR-6753-5p, hsa-miR-6754-3p, hsa-miR-6754-5p, hsa-miR-6755-3p, hsa-miR-6756-3p, hsa-miR-6756-5p, hsa-miR-6757-3p, hsa-miR-6757-5p, hsa-miR-6758-3p, hsa-miR-6758-5p, hsa-miR-6759-3p, hsa-miR-676-3p, hsa-miR-676-5p, hsa-miR-6760-3p,
hsa-miR-6760-5p, hsa-miR-6762-3p, hsa-miR-6764-5p, hsa-miR-6765-3p, hsa-miR-6765-5p, hsa-miR-6766-5p, hsa-miR-6767-3p, hsa-miR-6769a-3p, hsa-miR-6769a-5p, hsa-miR-6769b-3p, hsa-miR-6769b-5p, hsa-miR-6770-5p, hsa-miR-6771-3p, hsa-miR-6771-5p, hsa-miR-6773-3p, hsa-miR-6774-5p, hsa-miR-6775-3p, hsa-miR-6776-3p, hsa-miR-6776-5p, hsa-miR-6778-3p, hsa-miR-6778-5p, hsa-miR-6779-3p, hsa-miR-6779-5p, hsa-miR-6780a-3p, hsa-miR-6780a-5p,
hsa-miR-6780b-3p, hsa-miR-6780b-5p, hsa-miR-6781-3p, hsa-miR-6781-5p, hsa-miR-6782-5p, hsa-miR-6783-5p, hsa-miR-6785-5p, hsa-miR-6787-5p, hsa-miR-6788-5p, hsa-miR-6789-3p, hsa-miR-6789-5p, hsa-miR-6790-3p, hsa-miR-6790-5p, hsa-miR-6791-3p, hsa-miR-6791-5p, hsa-miR-6792-3p, hsa-miR-6794-5p, hsa-miR-6795-3p, hsa-miR-6797-5p, hsa-miR-6798-3p, hsa-miR-6798-5p, hsa-miR-6799-5p, hsa-miR-6802-5p, hsa-miR-6805-5p, hsa-miR-6807-5p,
hsa-miR-6808-5p, hsa-miR-6809-3p, hsa-miR-6809-5p, hsa-miR-6810-5p, hsa-miR-6811-5p, hsa-miR-6812-5p, hsa-miR-6815-5p, hsa-miR-6816-5p, hsa-miR-6817-3p, hsa-miR-6818-3p, hsa-miR-6818-5p, hsa-miR-6819-3p, hsa-miR-6819-5p, hsa-miR-6820-3p, hsa-miR-6820-5p, hsa-miR-6821-3p, hsa-miR-6821-5p, hsa-miR-6822-3p, hsa-miR-6822-5p, hsa-miR-6823-3p, hsa-miR-6824-5p, hsa-miR-6825-5p, hsa-miR-6826-3p, hsa-miR-6827-5p, hsa-miR-6828-3p,
hsa-miR-6829-3p, hsa-miR-6830-5p, hsa-miR-6831-3p, hsa-miR-6832-3p, hsa-miR-6832-5p, hsa-miR-6833-3p, hsa-miR-6834-3p, hsa-miR-6834-5p, hsa-miR-6835-3p, hsa-miR-6836-3p, hsa-miR-6836-5p, hsa-miR-6837-3p, hsa-miR-6837-5p, hsa-miR-6838-3p, hsa-miR-6838-5p, hsa-miR-6839-3p, hsa-miR-6840-3p, hsa-miR-6843-3p, hsa-miR-6845-3p, hsa-miR-6847-5p, hsa-miR-6848-3p, hsa-miR-6849-3p, hsa-miR-6851-3p, hsa-miR-6851-5p, hsa-miR-6852-3p,
hsa-miR-6855-5p, hsa-miR-6856-5p, hsa-miR-6858-3p, hsa-miR-6859-3p, hsa-miR-6859-5p, hsa-miR-6861-5p, hsa-miR-6862-5p, hsa-miR-6864-3p, hsa-miR-6864-5p, hsa-miR-6865-5p, hsa-miR-6867-3p, hsa-miR-6867-5p, hsa-miR-6868-3p, hsa-miR-6869-3p, hsa-miR-6870-3p, hsa-miR-6870-5p, hsa-miR-6871-3p, hsa-miR-6871-5p, hsa-miR-6872-3p, hsa-miR-6873-3p, hsa-miR-6873-5p, hsa-miR-6874-3p, hsa-miR-6875-3p, hsa-miR-6876-3p, hsa-miR-6876-5p,
hsa-miR-6877-3p, hsa-miR-6878-3p, hsa-miR-6878-5p, hsa-miR-6879-3p, hsa-miR-6880-3p, hsa-miR-6880-5p, hsa-miR-6881-3p, hsa-miR-6883-5p, hsa-miR-6884-5p, hsa-miR-6885-3p, hsa-miR-6886-3p, hsa-miR-6887-3p, hsa-miR-6888-3p, hsa-miR-6888-5p, hsa-miR-6890-3p, hsa-miR-6890-5p, hsa-miR-6891-3p, hsa-miR-6891-5p, hsa-miR-6892-3p, hsa-miR-6893-3p, hsa-miR-6893-5p, hsa-miR-6894-3p, hsa-miR-6894-5p, hsa-miR-6895-3p, hsa-miR-7-1-3p,
hsa-miR-7-2-3p, hsa-miR-7-5p, hsa-miR-708-5p, hsa-miR-7106-5p, hsa-miR-7108-3p, hsa-miR-7110-3p, hsa-miR-7111-3p, hsa-miR-7111-5p, hsa-miR-7112-3p, hsa-miR-7113-3p, hsa-miR-7113-5p, hsa-miR-7114-3p, hsa-miR-7150, hsa-miR-7151-3p, hsa-miR-7151-5p, hsa-miR-7152-5p, hsa-miR-7153-5p, hsa-miR-7154-3p, hsa-miR-7154-5p, hsa-miR-7156-5p, hsa-miR-7157-5p, hsa-miR-7158-3p, hsa-miR-7158-5p, hsa-miR-7159-5p, hsa-miR-7160-5p,
hsa-miR-7161-3p, hsa-miR-7161-5p, hsa-miR-7162-3p, hsa-miR-7162-5p, hsa-miR-744-3p, hsa-miR-744-5p, hsa-miR-7515, hsa-miR-758-3p, hsa-miR-759, hsa-miR-760, hsa-miR-761, hsa-miR-762, hsa-miR-764, hsa-miR-765, hsa-miR-766-3p, hsa-miR-766-5p, hsa-miR-767-5p, hsa-miR-769-3p, hsa-miR-769-5p, hsa-miR-7703, hsa-miR-7704, hsa-miR-7844-5p, hsa-miR-7847-3p, hsa-miR-7849-3p, hsa-miR-7850-5p,
hsa-miR-7851-3p, hsa-miR-7852-3p, hsa-miR-7854-3p, hsa-miR-7855-5p, hsa-miR-7975, hsa-miR-7976, hsa-miR-7977, hsa-miR-7978, hsa-miR-8052, hsa-miR-8054, hsa-miR-8055, hsa-miR-8057, hsa-miR-8058, hsa-miR-8059, hsa-miR-8060, hsa-miR-8063, hsa-miR-8064, hsa-miR-8065, hsa-miR-8068, hsa-miR-8069, hsa-miR-8073, hsa-miR-8075, hsa-miR-8080, hsa-miR-8081, hsa-miR-8082,
hsa-miR-8084, hsa-miR-8085, hsa-miR-8087, hsa-miR-8485, hsa-miR-873-3p, hsa-miR-874-3p, hsa-miR-875-3p, hsa-miR-876-3p, hsa-miR-876-5p, hsa-miR-877-3p, hsa-miR-877-5p, hsa-miR-885-5p, hsa-miR-887-3p, hsa-miR-887-5p, hsa-miR-888-5p, hsa-miR-889-3p, hsa-miR-889-5p, hsa-miR-890, hsa-miR-891b, hsa-miR-892b, hsa-miR-9-5p, hsa-miR-920, hsa-miR-922, hsa-miR-92a-1-5p, hsa-miR-92a-2-5p,
hsa-miR-92a-3p, hsa-miR-92b-3p, hsa-miR-92b-5p, hsa-miR-93-3p, hsa-miR-93-5p, hsa-miR-935, hsa-miR-937-3p, hsa-miR-939-5p, hsa-miR-940, hsa-miR-941, hsa-miR-942-5p, hsa-miR-9500, hsa-miR-96-5p, hsa-miR-98-5p, hsa-miR-99a-5p, hsa-miR-99b-5p

microRNA set: Necroptosis
